microRNA set: GO0030913 paranodal junction assembly
Species: Mus musculus
Database: miEAA, miRWalk GO mature

microRNAs (7):
- mmu-miR-297a-5p
- mmu-miR-15a-5p
- mmu-miR-324-3p
- mmu-miR-34b-5p
- mmu-miR-30e-5p
- mmu-miR-758-3p
- mmu-miR-541-5p
